BBS2-related ciliopathy
Homo sapiens, GenCC gene-disease validity submissions

Identifier: MONDO:1040048

Genes (1):
- BBS2 (Bardet-Biedl syndrome 2): definitive (autosomal recessive, ClinGen) PMID:11285252 PMID:11567139; strong (autosomal recessive, PanelApp Australia) PMID:11567139 PMID:15637713
